Organism: Sus scrofa
Source: miEAA, miRBase Seed family mature

microRNAs (1):
ssc-miR-7857-3p

microRNA set: UUGUUCU
